Organism: Homo sapiens
Source: Harmonizome dataset CCLE Cell Line Gene Mutation Profiles
Set type: cell line
Association: gene-cell line associations by mutation of gene in cell line
Measurement: gene mutation by hybrid capture sequencing

Genes (90):
- ABI1 (abl interactor 1)
- ADAM17 (ADAM metallopeptidase domain 17)
- ADAM28 (ADAM metallopeptidase domain 28)
- ADGRG4 (adhesion G protein-coupled receptor G4)
- AKAP12 (A-kinase anchoring protein 12)
- AKAP9 (A-kinase anchoring protein 9)
- ALPK1 (alpha kinase 1)
- ALPK2 (alpha kinase 2)
- ALS2 (alsin Rho guanine nucleotide exchange factor ALS2)
- ATP10A (ATPase phospholipid transporting 10A (putative))
- BCL2 (BCL2 apoptosis regulator)
- BCL6 (BCL6 transcription repressor)
- BIRC6 (baculoviral IAP repeat containing 6)
- BRD2 (bromodomain containing 2)
- BRSK2 (BR serine/threonine kinase 2)
- CARD11 (caspase recruitment domain family member 11)
- CD79B (CD79b molecule)
- CDH2 (cadherin 2)
- CDK11B (cyclin dependent kinase 11B)
- CDK20 (cyclin dependent kinase 20)
- CLTCL1 (clathrin heavy chain like 1)
- CNTRL (centriolin)
- COQ8A (coenzyme Q8A)
- CSPG4 (chondroitin sulfate proteoglycan 4)
- CTBP2 (C-terminal binding protein 2)
- DACH1 (dachshund family transcription factor 1)
- DYRK4 (dual specificity tyrosine phosphorylation regulated kinase 4)
- EHBP1 (EH domain binding protein 1)
- ERCC2 (ERCC excision repair 2, TFIIH core complex helicase subunit)
- ETV1 (ETS variant transcription factor 1)
- ETV6 (ETS variant transcription factor 6)
- FGFR3 (fibroblast growth factor receptor 3)
- FLI1 (Fli-1 proto-oncogene, ETS transcription factor)
- FN1 (fibronectin 1)
- FOXP1 (forkhead box P1)
- GLI1 (GLI family zinc finger 1)
- GRIA3 (glutamate ionotropic receptor AMPA type subunit 3)
- GUCY2C (guanylate cyclase 2C)
- HDAC2 (histone deacetylase 2)
- HERC2 (HECT and RLD domain containing E3 ubiquitin protein ligase 2)
- HIF1A (hypoxia inducible factor 1 subunit alpha)
- HNF1A (HNF1 homeobox A)
- ILK (integrin linked kinase)
- IRF4 (interferon regulatory factor 4)
- ITPR2 (inositol 1,4,5-trisphosphate receptor type 2)
- KALRN (kalirin RhoGEF kinase)
- KLK7 (kallikrein related peptidase 7)
- MAML3 (mastermind like transcriptional coactivator 3)
- MAP3K14 (mitogen-activated protein kinase kinase kinase 14)
- MAP3K20 (mitogen-activated protein kinase kinase kinase 20)
- MAP3K4 (mitogen-activated protein kinase kinase kinase 4)
- MAP4K1 (mitogen-activated protein kinase kinase kinase kinase 1)
- MCL1 (MCL1 apoptosis regulator, BCL2 family member)
- MMP8 (matrix metallopeptidase 8)
- MSH3 (mutS homolog 3)
- MYD88 (MYD88 innate immune signal transduction adaptor)
- MYH10 (myosin heavy chain 10)
- NCAM1 (neural cell adhesion molecule 1)
- NCOA3 (nuclear receptor coactivator 3)
- NEK3 (NIMA related kinase 3)
- NFATC1 (nuclear factor of activated T cells 1)
- NPR1 (natriuretic peptide receptor 1)
- NR1H2 (nuclear receptor subfamily 1 group H member 2)
- PAX3 (paired box 3)
- PDGFB (platelet derived growth factor subunit B)
- PDK4 (pyruvate dehydrogenase kinase 4)
- PEAK1 (pseudopodium enriched atypical kinase 1)
- PIK3C2G (phosphatidylinositol-4-phosphate 3-kinase catalytic subunit type 2 gamma)
- PIM1 (Pim-1 proto-oncogene, serine/threonine kinase)
- PLK4 (polo like kinase 4)
- PRKCB (protein kinase C beta)
- PRKCH (protein kinase C eta)
- PRKDC (protein kinase, DNA-activated, catalytic subunit)
- RASGRF1 (Ras protein specific guanine nucleotide releasing factor 1)
- RBPJ (recombination signal binding protein for immunoglobulin kappa J region)
- ROR2 (ROR family WNT receptor 2)
- RPS6KA5 (ribosomal protein S6 kinase A5)
- SPEN (spen family transcriptional repressor)
- STIL (STIL centriolar assembly protein)
- STK25 (serine/threonine kinase 25)
- STK31 (serine/threonine kinase 31)
- TAF1L (TATA-box binding protein associated factor 1 like)
- TLK1 (tousled like kinase 1)
- TP63 (tumor protein p63)
- TRIM33 (tripartite motif containing 33)
- TRPM7 (transient receptor potential cation channel subfamily M member 7)
- TTBK1 (tau tubulin kinase 1)
- TTN (titin)
- VEGFC (vascular endothelial growth factor C)
- VPS13B (vacuolar protein sorting 13 homolog B)

Set: OCILY3
